Organism: Danio rerio
Source: Gene Ontology annotations
Aspect: biological process
Evidence codes: IEA electronic annotation

Genes annotated directly (1):
- a1cf (apobec1 complementation factor): involved in, IEA

GO term: cytidine to uridine editing
The conversion of a cytosine residue to uridine in an RNA molecule by deamination.
Identifier: GO:0016554
Parent terms: is a base conversion or substitution editing
